# potassium ion leak channel activity

Organism: Danio rerio
Source: Gene Ontology annotations
Aspect: molecular function
Evidence codes: IBA biological aspect of ancestor; ISS sequence or structural similarity

Enables the transport of a potassium ion across a membrane via a narrow pore channel that is open even in an unstimulated or 'resting' state.

Genes annotated directly (1):
- tmem175 (transmembrane protein 175): enables, ISS; IBA

Genes annotated directly: enables, IBA (9):
- kcnk9 (potassium two pore domain channel subfamily K member 9)
- kcnk6 (potassium two pore domain channel subfamily K member 6)
- kcnk3a (potassium two pore domain channel subfamily K member 3a)
- kcnk12l (potassium channel, subfamily K, member 12 like)
- kcnk1b (potassium two pore domain channel subfamily K member 1b)
- kcnk10b (potassium two pore domain channel subfamily K member 10b)
- kcnk15 (potassium channel, subfamily K, member 15)
- kcnk20 (potassium channel, subfamily K, member 20)
- kcnk3b (potassium two pore domain channel subfamily K member 3b)

Identifier: GO:0022841
Parent terms: is a potassium channel activity; is a leak channel activity
